proteasomal protein catabolic process (GO:0010498)
Caenorhabditis elegans, WormEnrichr library GO Biological Process GeneRIF Predicted zscore

Set type: genes predicted for the term from their co-expression with genes already linked to it

Genes (200):
aap-1 acs-13 aka-1 ani-2 B0511.12 bath-40 bltp-2 C01F1.6 C09D4.4 C27D9.1 C27F2.7 C28A5.1 C32D5.10 C50B6.3 C50E3.5 C50F2.2 catp-6 cbd-1 cgh-1 clk-2 cpb-3 cpg-1 crml-1 cyld-1 czw-1
D1044.6 dagl-2 deps-1 dgk-4 dgtr-1 dna-2 dnj-5 drp-1 duo-1 duo-3 efa-6 efr-3 egg-3 eif-2A F23D12.2 F23H11.2 F25G6.9 F26F2.7 F26G1.1 F31F6.2 F33G12.3 F41H10.3 F45F2.10 F46B6.5 F55A12.5
gei-17 gex-3 gla-3 gld-3 gld-4 gldi-2 glh-2 glp-1 gon-14 H04D03.2 him-1 hira-1 hmp-2 hop-1 hrde-1 hsp-110 ikke-1 ima-1 ima-2 inpp-4B ints-2 inx-14 K05C4.4 K09E3.7 K11H3.4
K12D12.5 kin-18 kin-4 klp-19 larp-5 lex-1 lotr-1 M01F1.8 mask-1 mdt-17 meg-1 meg-2 memi-1 memi-2 mes-1 met-2 mex-1 mex-5 mex-6 mip-2 mre-11 mrp-4 mrp-7 msh-6 mtm-6
mut-7 natc-1 nefr-1 nemp-1 nfx-1 nmy-2 nos-1 npp-10 npp-12 npp-14 npp-6 npp-9 nte-1 ntl-2.2 oma-2 oops-1 orc-1 par-3 pgap-1 picc-1 pid-5 pold-1 pole-1 polq-1 ptc-1
ptr-2 puf-11 puf-3 puf-5 puf-7 puf-8 pup-2 R05D3.12 R06C7.2 R10H10.7 R119.1 R11D1.1 rad-54.L rcor-1 rev-3 rict-1 rme-2 rmh-1 rpn-2 rrf-3 rsa-2 rskn-1 rtel-1 samp-1 sel-5
sep-1 sin-3 slfl-5 smc-4 smc-6 snpc-1.4 spn-4 sqv-5 srgp-1 suco-1 sumv-1 sun-1 T07C4.3 T11G6.5 T16G12.6 tbc-2 tbc-20 tbc-9 tbcd-1 trcs-2 ttc-17 uba-1 ubxn-6 ufd-3 usip-1
usp28 vps-51 vps-8 W06B4.1 wago-1 wdr-5.3 wee-1.3 wrn-1 xpf-1 xrep-4 Y37H2A.18 Y43E12A.3 Y56A3A.16 Y57A10A.4 Y57E12AL.1 Y59A8B.21 ythc-2 zif-1 zim-3 ZK688.5 znf-236 ztf-20 zwl-1 zyg-11 zyg-9
